thromboxane A2 receptor binding (GO:0031870)
Homo sapiens, miEAA, GO Annotations indirect mature

microRNAs (4):
hsa-miR-192-5p, hsa-miR-375-3p, hsa-miR-1229-3p, hsa-miR-26b-5p
